GO term: CST complex
Species: Dictyostelium discoideum
Database: Gene Ontology annotations
Description: A complex formed by the association of Cdc13 (CTC1 in mammals) with Stn1 in yeast (OBFC1 in mammals) and Ten1 protein (also TEN1 in mammals) with single-stranded telomeric DNA. The CST complex plays a role in telomere protection.
Identifier: GO:1990879
Parent terms: is a nuclear telomere cap complex
Aspect: cellular component
Evidence codes: IBA biological aspect of ancestor; IEA electronic annotation

Genes annotated directly (2):
- DDB_G0279501 (hypothetical protein): part of, IBA
- DDB_G0288913 (hypothetical protein): part of, IEA; IBA
